# riboflavin transport

Organism: Gallus gallus
Source: Gene Ontology annotations
Aspect: biological process
Evidence codes: IBA biological aspect of ancestor; IDA direct assay; IEA electronic annotation

The directed movement of riboflavin into, out of or within a cell, or between cells, by means of some agent such as a transporter or pore. Riboflavin (vitamin B2) is a water-soluble B-complex vitamin, converted in the cell to FMN and FAD, cofactors required for the function of flavoproteins.

Genes annotated directly (2):
- RBP (riboflavin binding protein): involved in, IDA PMID:3997791; IBA
- SLC52A3 (solute carrier family 52 member 3): involved in, IEA; IBA

Identifier: GO:0032218
Parent terms: is a vitamin transport; is a nitrogen compound transport
